GO term: syntaxin binding
Species: Homo sapiens
Database: Gene Ontology annotations
Description: Binding to a syntaxin, a SNAP receptor involved in the docking of vesicles.
Identifier: GO:0019905
Parent terms: is a SNARE binding
Child terms with annotated genes: syntaxin-1 binding (15); syntaxin-3 binding (1)
Aspect: molecular function
Evidence codes: IBA biological aspect of ancestor; IDA direct assay; IPI physical interaction; ISS sequence or structural similarity; NAS non-traceable author statement; TAS traceable author statement

Genes annotated directly (25):
- ABCA1 (ATP binding cassette subfamily A member 1): enables, IPI with STX12 PMID:15469992
- ABL1 (ABL proto-oncogene 1, non-receptor tyrosine kinase): enables, IPI with UniProtKB:Q9Z158 PMID:23006999
- BAIAP3 (BAI1 associated protein 3): enables, IPI with STX16 PMID:28626000; IPI with STX6 PMID:28626000
- BLOC1S6 (biogenesis of lysosomal organelles complex 1 subunit 6): enables, TAS PMID:10610180
- CACNA1A (calcium voltage-gated channel subunit alpha1 A): enables, IDA PMID:8692999
- GOLGA2 (golgin A2): enables, IPI with STX5 PMID:18167358
- PTPN2 (protein tyrosine phosphatase non-receptor type 2): enables, IPI with STX17 PMID:23006999
- RAB11A (RAB11A, member RAS oncogene family): enables, NAS PMID:12145319
- SCFD1 (sec1 family domain containing 1): enables, ISS; IBA
- SNAP23 (synaptosome associated protein 23): enables, IPI with STX4 PMID:16677249; IBA
- STX10 (syntaxin 10): enables, IPI with STX6 PMID:16154903
- STX16 (syntaxin 16): enables, IPI with STX6 PMID:16154903
- STX6 (syntaxin 6): enables, IPI with STX16 PMID:16154903; IPI with STX10 PMID:16154903
- STX7 (syntaxin 7): enables, IPI with STX8 PMID:10564279
- STX8 (syntaxin 8): enables, IPI with STX7 PMID:10564279
- STXBP1 (syntaxin binding protein 1): enables, IPI with STX2 PMID:12773094
- STXBP3 (syntaxin binding protein 3): enables, IPI with STX2 PMID:12773094; IPI with STX4 PMID:15576373
- STXBP4 (syntaxin binding protein 4): enables, IPI with STX4 PMID:12855681; IBA
- SYT6 (synaptotagmin 6): enables, IDA PMID:7791877
- TMED10 (transmembrane p24 trafficking protein 10): enables, IPI with UniProtKB:Q9Z158 PMID:21545355
- TMED9 (transmembrane p24 trafficking protein 9): enables, IPI with UniProtKB:Q9Z158 PMID:21545355
- VAMP2 (vesicle associated membrane protein 2): enables, IPI with STX4 PMID:12855681; ISS
- VPS11 (VPS11 core subunit of CORVET and HOPS complexes): enables, IDA PMID:11382755
- VPS18 (VPS18 core subunit of CORVET and HOPS complexes): enables, IDA PMID:11382755
- VPS52 (VPS52 subunit of GARP complex): enables, IPI with STX10 PMID:15878329; IBA

Genes annotated directly: enables, IBA (8):
- VAMP3 (vesicle associated membrane protein 3)
- STXBP5L (syntaxin binding protein 5L)
- SNAP29 (synaptosome associated protein 29)
- VAMP8 (vesicle associated membrane protein 8)
- VPS54 (VPS54 subunit of GARP complex)
- VAMP1 (vesicle associated membrane protein 1)
- SNAP47 (synaptosome associated protein 47)
- STXBP5 (syntaxin binding protein 5)

Further genes annotated to more specific terms (11):
- DAPK1 (death associated protein kinase 1)
- LRRK2 (leucine rich repeat kinase 2)
- PRRT2 (proline rich transmembrane protein 2)
- UNC13B (unc-13 homolog B)
- NSF (N-ethylmaleimide sensitive factor, vesicle fusing ATPase)
- STXBP2 (syntaxin binding protein 2)
- SNAP25 (synaptosome associated protein 25)
- SYT1 (synaptotagmin 1)
- UNC13A (unc-13 homolog A)
- UNC13C (unc-13 homolog C)
- SNPH (syntaphilin)
